Organism: Homo sapiens
Source: DIANA-TarBase v9

Targets supported by HITS-CLIP (1127):
AARSD1, ABCD3, ABCF2-H2BK1, ABCG2, ABHD2, ACSF3, ACSL6, ACTN4, ACTR1A, ACTR5, ADAM9, ADD3, ADGRB3, ADGRL2, ADIPOR2, ADORA2B, ADSS2, AFAP1, AFF3, AFF4, AGL, AGPAT1, AIG1, AKAP17A, AKAP6,
ALCAM, ALDH2, ALDOA, ALG12, ALG5, ALMS1, AMMECR1L, ANAPC4, ANK2, ANK3, ANKH, ANKRD12, ANKRD17, ANKRD40, ANKRD42, ANXA11, AP1B1, AP2A2, AP2B1, AP2M1, AP3D1, AP3M1, ARAP1, ARFGEF2, ARFRP1,
ARHGAP11A, ARHGAP11A-SCG5, ARHGAP21, ARHGAP29, ARHGAP35, ARID2, ARL6IP5, ARMC2, ARNT2, ARPC5, ARSI, ASCC2, ASH1L, ATAD1, ATF2, ATF6, ATG2B, ATP11C, ATP1A3, ATP1B3, ATP2A2, ATP2B3, ATP2B4, ATP6V0A2, ATP6V1A,
ATP8A1, ATP8A2, ATP9A, ATXN10, AURKB, B4GALT4, BAG3, BAP1, BAZ2B, BCAT1, BCKDHA, BCL11B, BCL9L, BICC1, BICDL1, BLMH, BLTP1, BLVRA, BRAF, BRCC3, BRIX1, BSN, BTAF1, BTBD1, BTBD10,
BUB3, C2CD5, C9orf72, CAB39, CAB39L, CABLES2, CABP1, CACNA1E, CACUL1, CADM2, CALM1, CALN1, CALU, CAMK2A, CAMKK2, CAMTA1, CAMTA2, CASR, CASTOR1, CBX5, CCDC117, CCDC12, CCDC141, CCDC142, CCDC34,
CCDC66, CCDC85A, CCDC93, CCNE2, CCP110, CCPG1, CCSER1, CCT6A, CCT8, CCZ1, CCZ1B, CD200, CD59, CDAN1, CDC25B, CDC27, CDC45, CDH10, CDH11, CDK17, CDK19, CDK2AP1, CDK5R2, CDSN, CEBPZOS,
CELF1, CELSR2, CENPC, CEP120, CEP97, CERS5, CERS6, CHD1, CHD6, CHD7, CHD8, CHIC1, CHKA, CHPT1, CIB1, CILK1, CKAP5, CLCN5, CLIC4, CLIC5, CLOCK, CLPX, CLTC, CLVS2, CMIP,
CMYA5, CNEP1R1, CNNM2, CNOT10, CNOT2, CNOT3, CNTN1, CNTNAP5, COBL, COL12A1, COL6A2, COPA, COPS4, CORO1B, CORO1C, CORO2B, COX7A2, CPB1, CPD, CPNE8, CPSF2, CPTP, CREBL2, CSNK1A1, CTNND1,
CTNND2, CTPS2, CTSA, CUL2, CUL5, CXADR, CXCL12, CXCR4, CYRIB, DARS2, DAZAP1, DCAF12, DCC, DCDC2, DCTN1, DCUN1D1, DCX, DDI2, DDX5, DDX56, DDX6, DENND1B, DENND4A, DENND6A, DEPTOR,
DERA, DGCR2, DHX15, DHX32, DHX9, DIAPH1, DIDO1, DIS3, DKK1, DLC1, DLG2, DLG4, DLGAP4, DMD, DMTF1, DNAJB5, DNAJC3, DNM1, DNMBP, DNMT3A, DOK5, DOK6, DOP1B, DPP6, DPY19L4,
DPYSL3, DSTN, DSTYK, DTNB, DYM, DYNC1I2, DYNLL2, E2F7, EDEM3, EEA1, EIF2AK4, EIF4G2, EIF5A, ELMOD1, ELOF1, ELP1, ELP2, EML4, EMP1, EMP2, ENAH, ENPP5, ENSG00000248751, ENSG00000255330, ENSG00000257767,
ENSG00000262526, ENSG00000264324, ENSG00000265118, ENSG00000271741, ENSG00000272617, ENSG00000283761, ENSG00000283782, ENSG00000284057, ENSG00000284461, ENSG00000285238, ENSG00000285505, ENSG00000285827, ENSG00000285868, ENSG00000285953, ENSG00000286001, ENSG00000288550, ENSG00000288710, ENSG00000289027, ENSG00000289690, ENSG00000290263, ENSG00000290315, ENSG00000291313, EPB41L4A, EPB41L5, EPHA5,
EPHA6, EPM2AIP1, EPS8, ERBB3, ERCC1, ERCC3, ERCC4, ERLIN2, ESD, ESYT2, EVI2A, FAM162A, FAM168A, FAM171A1, FAM193A, FAT3, FBXL17, FBXL19, FBXL7, FBXO3, FBXO41, FBXO5, FBXW2, FBXW5, FBXW9,
FCHO2, FDFT1, FGF1, FHIP1B, FKBP15, FKBP5, FLRT2, FLVCR1, FMNL1, FMR1, FNDC1, FNDC3A, FNDC9, FNIP1, FOSB, FOXK1, FOXK2, FOXO3, FOXO3B, FOXP2, FOXP4, FRK, FRYL, FSTL1, FTSJ3,
FUS, FZD4, G3BP1, GABARAP, GABRA4, GABRG2, GAD2, GALK1, GALM, GALNT18, GAPDH, GAPVD1, GATAD2B, GATC, GBF1, GDA, GFM2, GGNBP2, GHDC, GINM1, GLE1, GLG1, GLI3, GLS2, GLYR1,
GMEB1, GMFB, GMPS, GNAI2, GNG12, GNPAT, GNS, GOLGA7, GOLGB1, GOT1, GPATCH3, GPD2, GPHN, GPN2, GPR146, GPR158, GPR88, GPS1, GPSM2, GPX3, GRAMD2B, GRB10, GRIA3, GRIN2B, GRM5,
GSPT1, GTF2A1, GTF2H2C, GTF3A, GTF3C1, GTF3C2, GUCY1A2, GUCY1B1, HACD2, HASPIN, HBP1, HCN1, HECTD4, HELZ2, HERC1, HMCES, HMGN3, HMGXB3, HMGXB4, HNF4A, HNRNPA2B1, HNRNPH1, HNRNPLL, HNRNPR, HNRNPUL1,
HPS3, HSD17B7, HSPA12A, HSPA1B, HSPD1, HTR2A, HTR6, IAPP, IARS2, ID3, IDE, IDH1, IGF1R, IGFBP5, IGIP, IL1R2, IL6ST, ILF3, ILRUN, IMMT, INO80B-WBP1, INO80D, INPP5F, INSR, INTS1,
IP6K1, IPMK, IPO5, IPO9, IQGAP1, IQSEC2, IREB2, IRX5, ITGA5, ITGA6, ITSN2, IVNS1ABP, JAKMIP2, KALRN, KATNBL1, KAZN, KBTBD4, KCND2, KCNH2, KCNJ8, KCNK12, KCNK2, KCNMB4, KCNN1, KCNN2,
KCNQ5, KDM3B, KDM6A, KDM6B, KHDRBS3, KIAA0408, KIAA1549, KIAA1549L, KIF13B, KIF1A, KIF1C, KIF20A, KIF2A, KIF3B, KIF3C, KIF5B, KIZ, KLF4, KLHL9, KMT2A, KRIT1, KTN1, LAMP1, LAP3, LARP1,
LARS1, LGALS8, LHFPL3, LHX2, LIMA1, LIMK1, LIN7A, LINGO2, LIPA, LIPE, LMF1, LMO4, LOC112694756, LONRF2, LPCAT3, LPGAT1, LRBA, LRCH1, LRIG3, LRP1, LRP3, LRRC3B, LRRC7, LRRK2, LRRN1,
LRRN3, LTN1, LUM, LZTS1, M1AP, MACF1, MACIR, MADD, MAOB, MAP1B, MAP2, MAP9, MAPK1, MAPK14, MAPK3, MAPK9, MAPRE1, MAPT, MARCHF7, MARF1, MAST3, MATR3, MAU2, MBNL1, MBNL2,
MBOAT2, MCM2, MDN1, ME1, MEAF6, MED12, MED17, MED7, MEF2A, MEF2C, MEGF9, METTL3, MFSD6, MGAT3, MIA2, MINAR1, MINPP1, MIX23, MKNK1, MLLT10, MMS22L, MOG, MOSPD2, MPDZ, MPST,
MRPL45, MRPL53, MRPS33, MRTFB, MRTO4, MTCH1, MTERF3, MTHFD1, MTM1, MTMR1, MTPN, MTRFR, MYCBP2, MYLIP, MYNN, MYO1E, MYO5A, NAA80, NAV1, NAV3, NBEA, NBEAL1, NCAPG, NCKIPSD, NCOA1,
NCOA7, NCOR1, NDC1, NDRG1, NEB, NEDD1, NEDD4L, NEDD8, NEDD8-MDP1, NEFM, NEIL2, NEK6, NEO1, NEXMIF, NFASC, NFIA, NGLY1, NGRN, NHERF1, NID1, NIN, NIPSNAP1, NKTR, NLE1, NLGN1,
NLK, NOL10, NOL4L, NOM1, NOP2, NOTCH3, NPAT, NPLOC4, NRAS, NRXN1, NSD2, NSD3, NUAK2, NUDT2, NUMB, NUP160, NUP205, OBI1, OGA, OGT, OLA1, OPA1, ORC5, OSBPL11, OSBPL1A,
OSCP1, OXCT1, P4HA1, PACS2, PAG1, PAN2, PAN3, PAPOLA, PAPSS1, PAPSS2, PARD3B, PARN, PATJ, PCBP2, PCDH1, PCDH19, PCDH7, PCLO, PCMT1, PDAP1, PDCD2, PDCD4, PDCD6IP, PDE4B, PDE4DIP,
PDE7B, PDGFRA, PDGFRB, PDK4, PEG3, PEX13, PEX5L, PFKFB2, PGLS, PGM3, PGRMC2, PHAF1, PHB1, PHC2, PHC3, PHF10, PHF20L1, PHF3, PHF6, PHKB, PHKG2, PHLPP1, PHLPP2, PHTF1, PHTF2,
PHYHIPL, PIAS2, PIAS4, PIGH, PIGT, PIGU, PIK3CA, PIK3CB, PIK3R1, PIP4K2B, PITPNA, PITPNB, PLAGL2, PLCG1, PLCG2, PLCXD3, PLD3, PLEC, PLEKHA1, PLEKHA3, PLEKHA7, PLXNA2, PLXNA3, PMPCB, PNISR,
PNMA2, POGK, POGZ, POLR1B, POLR3A, POP4, PPFIA1, PPFIA2, PPM1L, PPP1R9A, PPP2R1B, PPP2R2D, PPP2R5C, PPP4R1, PPP6C, PRDX5, PRDX6, PRKAA2, PRKACB, PRKCA, PRKCE, PROX1, PRR11, PRRC2C, PRTG,
PRUNE2, PSD, PTBP3, PTCD3, PTEN, PTGES3L-AARSD1, PTGFRN, PTGR3, PTP4A2, PTPN13, PTPN14, PTPN9, PTPRD, PTPRG, PTPRJ, PTPRK, PURA, PXK, PXMP4, QPCTL, QSER1, RAB10, RAB26, RAB7A, RABGEF1,
RAD50, RAD51C, RAI14, RALGPS1, RANBP6, RAP1B, RAP1GDS1, RAPGEF1, RAPGEF4, RARB, RASA3, RASGEF1B, RBM17, RBM24, RBM28, RBM39, RBM8A, RBMS1, RBPJ, RCAN2, RCHY1, REEP5, RELN, REPS2, RERE,
REV3L, RFC1, RFX7, RGL1, RGL2, RGMA, RGS17, RGS4, RGS7BP, RHOBTB2, RHOBTB3, RIDA, RIMS2, RINT1, RIOX2, RIT1, RIT2, RMND5B, RMP64, RND1, RNF130, RNF216, RNFT2, ROBO1, RORB,
RPE, RPL37, RPS16, RPS6KA5, RRAS2, RRM2B, RSF1, RTN3, RUFY3, RUNX1T1, RYR2, SART3, SCAF11, SCAMP1, SCAP, SCN1A, SCN2A, SCN8A, SCOC, SCYL2, SDHA, SEC31A, SEC63, SELENOT, SEMA3E,
SEMA6D, SENP3, SENP3-EIF4A1, SERGEF, SERPINB1, SETX, SF3B1, SFMBT2, SH3GL2, SHANK1, SIRT5, SLAIN2, SLC12A2, SLC12A4, SLC12A5, SLC16A14, SLC16A2, SLC22A15, SLC22A17, SLC22A5, SLC25A16, SLC25A23, SLC29A1, SLC2A13, SLC30A1,
SLC30A5, SLC35A4, SLC35G2, SLC37A3, SLC39A14, SLC40A1, SLC4A10, SLC4A3, SLC4A8, SLC6A1, SLC6A15, SLC7A10, SLC7A11, SLC7A8, SLC9D1, SLITRK4, SLTM, SMAP1, SMARCA1, SMARCA2, SMARCC1, SMC1A, SMC2, SMC3, SMG1,
SMG7, SMURF1, SMURF2, SNAP91, SNN, SNRPA, SNX2, SNX27, SNX30, SNX33, SNX4, SOBP, SOCS5, SORT1, SOX11, SOX9, SP3, SP4, SPATS2, SPR, SPRED2, SPRING1, SRGAP3, SRPK1, SS18L1,
SSBP2, SSH2, SSRP1, ST8SIA2, ST8SIA3, ST8SIA4, STAM, STARD3, STEAP3, STRBP, STUB1, STXBP5, SUZ12, SVEP1, SYN2, SYNE1, SYNE2, SYNGAP1, SYNPO2L, TAC1, TACC3, TADA2A, TALDO1, TANC1, TASOR,
TAX1BP1, TBC1D22B, TBC1D23, TBC1D9B, TBCCD1, TBL1XR1, TBL2, TCIRG1, TCP11L1, TEAD1, TENM1, TENM2, TENM4, TET2, TEX10, TEX14, TEX30, TGFB2, TGFBI, THAP4, THRAP3, TIA1, TIGD5, TIMM8A, TLCD3A,
TLN1, TLN2, TLR2, TMED2, TMED8, TMEM132C, TMEM144, TMEM160, TMEM164, TMEM178B, TMEM18, TMEM266, TMEM271, TMEM59, TMOD2, TMX2-CTNND1, TNKS, TNPO1, TNRC6C, TOP1, TOP6BL, TOPORS, TOR1AIP2, TPX2, TRAM2,
TRANK1, TRAPPC8, TRDN, TREM2, TRIM2, TRIM24, TRIM26, TRIM32, TRIM33, TRIO, TRIP12, TRMT1L, TRPM6, TRPM7, TRPS1, TSHZ2, TSKU, TSPAN15, TSR1, TTBK2, TTF1, TTN, TUBA1A, TUBGCP6, TXNDC12,
TYK2, UBE2E1, UBE2K, UBE2O, UBE2Q1, UBE2W, UBE3A, UBE3B, UBE4A, UBE4B, UBN1, UBQLN1, UGGT1, UGP2, UNC13A, UNC5A, URM1, USP1, USP24, USP30, USP32, USP46, USP5, USP54, UTP18,
UTP6, UTRN, VAPA, VASH2, VAT1, VCAN, VCPIP1, VIRMA, VKORC1L1, VMP1, VPS13D, VPS35, VPS45, VPS4A, VPS4B, WBP1, WDFY3, WDR11, WDR18, WDR27, WDR43, WDR47, WDR7, WWP1, XPA,
XPR1, XRN1, YEATS2, YME1L1, YTHDC2, YWHAB, YWHAQ, YWHAZ, YY1, ZBED8L, ZBTB1, ZBTB10, ZBTB12, ZBTB18, ZBTB4, ZBTB44, ZBTB7A, ZC3H15, ZCCHC8, ZDBF2, ZDHHC12, ZDHHC13, ZDHHC17, ZDHHC7, ZFX,
ZFYVE28, ZKSCAN4, ZMIZ1, ZMYM2, ZMYM4, ZMYM6, ZMYND19, ZNF106, ZNF148, ZNF200, ZNF275, ZNF282, ZNF398, ZNF408, ZNF428, ZNF436, ZNF440, ZNF507, ZNF510, ZNF518B, ZNF536, ZNF644, ZNF780B, ZNF830, ZNFX1,
ZSCAN12, ZZEF1

Targets supported by HITS-CLIP, Luciferase Reporter Assay (2):
- KRAS (KRas proto-oncogene, GTPase)
- CD44 (CD44 molecule (IN blood group))

Targets supported by HITS-CLIP, Luciferase Reporter Assay, Western Blot, qPCR (1):
- HK2 (hexokinase 2)

Targets supported by HITS-CLIP, Microarrays (4):
PODXL, ZWILCH, STARD4, SLC25A15

Targets supported by HITS-CLIP, Microarrays, PAR-CLIP (1):
GXYLT1

Targets supported by HITS-CLIP, Other, Western Blot (1):
- MAPK7 (mitogen-activated protein kinase 7)

Targets supported by HITS-CLIP, PAR-CLIP (269):
SEH1L HAPSTR1 ZNF207 HDLBP ABL2 ZC3H14 MEPCE FMC1-LUC7L2 USP34 PDS5B CDV3 MYO9A NAT10 SLC39A9 QKI GLB1 SLC20A1 SAP130 ARID5B IRS1 MSL1 YLPM1 USP36 CEMIP2 FLNA
FAF1 PLK4 GSK3B WNK1 YTHDC1 HSPH1 NFATC3 MED13 FLNC CDK13 PPP4R2 VPS53 MET HSP90AB1 MOV10 CYP1B1 TSC22D3 MGAT4B CREBBP ODC1 SRSF11 SLC6A6 PGK1 RAB3GAP1 FAR1
INO80 ZHX1 WWC3 HECTD1 ALDH1A3 TRRAP CCSER2 FURIN TNRC6B SLC71A1 TCF4 VPS13C MRPL41 PEDS1 TMEM94 KDM4B DHX30 DNAJC14 RNF44 CPSF7 SIPA1L1 GPT2 ABCF2 BTF3L4 ASAP1
ADGRL1 BRD2 HIVEP1 PCDH9 ZRANB2 TM9SF3 DROSHA SF3B3 PGD MAP4K4 USP22 DYNC1H1 APC HP1BP3 TAF4 NUP98 PRPF8 DIP2B STXBP3 TUBA1B MT-CO1 UBE2H SRPRA INPPL1 ZDHHC5
GYG1 PRR12 DICER1 WAC ENDOD1 SETD5 ANKRD52 ATF7IP RPS21 VCP CASK NBAS FAM117B BRD4 EPHX1 ATL2 KMT2D SNRPB LUC7L3 NCAPD3 KAT7 NUAK1 COPS3 DOCK1 DMXL2
NUFIP2 LRRC8D ZBTB41 GADD45A SLC35B2 ITM2B SLC38A2 CYCS SLC6A9 CHD9 KBTBD2 HADHB PIEZO1 MORC2 WIPF2 PRPS1 RBM27 FN1 SNRNP200 TAF5L NUP153 PTPN4 RPRD2 AGO1 LCORL
ARPP19 NUP188 RMND5A PDIA6 MSI2 EFTUD2 ZFR SND1 NDFIP1 ZBTB33 LNPEP PTPRF NFAT5 ADAM10 TJP1 CCNT2 SPTBN1 OXR1 CABIN1 ADCY3 ELAVL1 CNOT7 ASXL2 HOXA5 GSK3A
HNRNPF NFIC ADNP APH1A CHD2 FRS2 PSME4 SPRED1 PPP2R1A RAD21 CRELD1 SP1 CAND1 MGA FAT1 UBE2Z ATP1A1 SETD2 THBS1 RELCH SRRM2 ATP11A BIRC6 SPG11 MED13L
SPEN GFPT1 MED14 STARD3NL AMIGO1 KARS1 LRRC57 POU2F1 FOXJ3 FAT4 AAR2 GNAS FNDC3B MCM4 STOM ZFHX4 NFE2L2 SLC25A44 SLC45A4 SRRM1 DDOST BLTP3B NPTX1 PUM2 GNAI1
ADAR HUWE1 WDR33 NR1D2 UBP1 ZNF281 RICTOR NUCKS1 SBNO1 SIAH2 DOT1L DAAM1 KPNA6 PPP2CB HIPK2 TMEM38A CAPRIN1 PRKDC ORC3 KDM2A PSMD1 MTDH KMT2C VANGL1 TIPARP
ZMYND11 GRINA G3BP2 JARID2 PLAG1 CPEB3 ASCC3 MCM3 NRP1 SAMD8 LIFR CSDE1 KPNA4 EIF5 RPN1 SHOC2 AMFR ARF1 ATP2B1

Targets supported by Luciferase Reporter Assay (2):
- FHIT (fragile histidine triad diadenosine triphosphatase)
- KLF5 (KLF transcription factor 5)

Targets supported by Luciferase Reporter Assay, PAR-CLIP, Western Blot (1):
- MDM2 (MDM2 proto-oncogene)

Targets supported by Luciferase Reporter Assay, Western Blot, qPCR (1):
- BCL2 (BCL2 apoptosis regulator)

Targets supported by Microarrays (5):
- DDIT4 (DNA damage inducible transcript 4)
- KRT80 (keratin 80)
- CXCL3 (C-X-C motif chemokine ligand 3)
- SLC6A20 (solute carrier family 6 member 20)
- NECAP1 (NECAP endocytosis associated 1)

Targets supported by PAR-CLIP (855):
PHKA2, NUDT21, AREL1, C9orf152, EIF4B, HIF1A, USP11, ZNF217, HYAL2, PLEKHG3, COX10, TMC5, PATL1, EPN3, TPRG1L, LRRC8A, SOD1, PCMTD1, EFNA3, SGPL1, RPL11, ADD1, RNPS1, CCNY, TAP1,
MTA2, H2BC3, SACS, DLAT, TOB1, GNPDA1, RLF, ITPR3, MICAL2, ERGIC1, ZMAT2, NDUFAF3, XRCC5, PCM1, OAZ1, ZNF585B, RASGRP3, SCAF1, PELI1, PPP1R12A, AKIRIN1, LTBR, SMG9, TMEM214, PPARGC1A,
PPIL1, COPZ1, ST3GAL4, CHURC1, MSN, SLC43A2, INTS5, UBTF, KNTC1, TUBB, SGMS1, GTPBP2, ARIH1, DRG1, SARS1, WASL, DYNLT1, TRAK2, MS4A1, RAP2A, TP53INP1, CMTR1, SERAC1, GNL1, AP4E1,
SCNM1, POFUT2, CSNK2A2, AGFG1, TRIP10, SLC61A1, UCK2, TMEM245, CRKL, M6PR, PAICS, SLC39A6, RCOR1, PSMB4, SYNCRIP, SMARCA5, GNL3L, JAG1, ZNF696, FBXL3, RARS2, NCOR2, H4C5, H2BC18, SLC16A1,
PTDSS2, SETMAR, ARF3, CLK3, ZMYM3, UBE2D2, HSPB8, TMBIM6, PTMS, DCP1A, CHI3L2, SON, ABCC10, ELOA, KLF3, TTLL11, NSD1, RAB1A, ITGB8, H2AZ1, PPP1R9B, ACLY, CCNK, TAF3, NDST2,
TMEM106C, PTPN1, KLHDC10, EXOC1, NR4A3, ITPRID2, DHCR7, PLPP3, UHMK1, INAVA, ZC3H3, DIP2A, MSANTD3, MCMBP, ZNF516, PTBP2, UBIAD1, SLC71A2, TPD52, ZBTB25, AP5B1, NDUFA1, JOSD1, ZBTB22, LYN,
KMT2E, TMC6, DPAGT1, WDR3, PIAS1, LY6E, SMNDC1, HNRNPA1, SACK1H, CUBN, CSE1L, ALG13, PRDM1, CNNM3, RTF1, CDC42EP3, PIGO, TOMM5, EWSR1, TRMT112, FBXL4, RPLP2, KGD4, SNAP47, ATP2C1,
TXNDC11, CBFB, NT5C3B, RNF213, RIC1, GOLM2, DNAJA2, ZBED5, GTF3C5, LRR1, PLXNA1, GLS, CBLL1, B4GALNT1, HSPA5, HJURP, ICE1, MOB1A, RAB3D, TFAP4, DR1, PLCL2, CLDND1, SLC31A1, EPB41L4B,
MCL1, ZFP36L2, PCNX1, ATL3, POLR1F, DAD1, MT-ND1, TECR, VPS51, MYH9, PARD6B, ZBTB24, TOR1AIP1, SEC24C, WSB1, RPS24, ACTG1, MTCL2, TRIM58, PKP4, RPLP0, GTF3C3, ASS1, AGR2, DPY30,
NFE2L1, TMPPE, COLGALT1, PXN, USP42, TOPBP1, LIN7C, ARHGAP12, TAF4B, ANO1, CLN3, RPS6KA3, ARID1B, CDK1, DGAT1, BMPR2, ZBTB37, JPT1, CPT1A, GPCPD1, CERS2, PSEN1, CPA4, NINJ1, CPNE1,
ST7, LGR4, CHST10, ATP8B1, MBD6, MT-ND2, USP37, NDUFV3, RLIM, FOSL1, MEX3C, HMGA1, H2BC14, FNBP1, LMO7, FIGN, RC3H1, FGR, RPLP1, SMARCAD1, NHSL3, GALNT10, SFT2D2, TARDBP, SRSF4,
ATXN1, B2M, ST6GALNAC6, INHBB, TAPBP, RSPRY1, EPHA2, UBR4, FOS, MT-CYB, SYVN1, CLTB, ABHD13, YWHAG, URB2, SPIN1, UAP1, C3orf38, ATXN2L, AUP1, GATAD1, BRWD3, HEATR1, MTARC2, TPT1,
OXA1L, ZNF430, CDC42BPB, ZNF24, MINDY2, SVIP, RTL8A, DCK, TSHZ3, ARNT, ETV3, SLC35A2, CASP2, NUP155, CCT2, SUV39H2, CNKSR3, RABEPK, RAB8A, ALAS1, KPNA1, SLC12A8, RBM3, EMC6, MIDEAS,
DLG5, CMPK1, KDELR1, WEE1, WNT10B, PTPN23, BNIP3, RNF123, MFAP1, ARL2, OSER1, EIF4G1, YWHAE, CDC50A, C11orf68, MAP3K13, NACC1, TMEM167A, DCLK2, SIK1, USP40, FLT1, MRPL17, WTAP, DCP2,
CACNA1G, PPAT, PDK3, PEG10, CAD, WBP2, ZBTB38, HIPK3, CALR, PVR, PPP1CC, MAPRE2, CNOT1, SIGMAR1, GJA1, VTI1B, PSMD11, ZC3HAV1, RAB14, GRSF1, ARL4C, NAA50, CHERP, EAPP, PGGT1B,
GPR153, PSMB2, DCAF5, LOC128125822, CIART, GALNT1, SEMA3A, KLHL11, ST3GAL1, CNIH4, SH2D4B, ANP32E, TET1, NCOA6, SENP1, YRDC, ZNF407, TKT, IGF2BP2, ZBTB17, EIF3CL, CREB1, KAT6A, BCLAF1, TBC1D5,
FASN, MPRIP, CENPN, BTG1, SERTAD2, QARS1, RAB30, ST14, SWAP70, ZDHHC8, CDC42SE1, TXNIP, FEM1C, UBE2G1, TANC2, EN2, HAS3, LEMD2, CRB3, PSMA4, EFEMP1, TNRC6A, TMPO, TSPAN13, LARP4,
TCF3, PMP22, TMEM167B, NCOA3, CDKL1, LMTK2, TRAPPC12, IGF2R, RNF13, TMCO1, KCTD20, NSUN4, ORMDL3, LAMA3, POLR1G, SOS1, MARVELD1, AVL9, PPP2R2A, GDAP2, GATM, SLC7A5, EIF4ENIF1, IPO7, UBC,
NR2C2, GOSR1, MBD4, RIMOC1, ZNF451, CTSC, GTF3C4, DYRK1B, MTRR, FBXW11, ADCY1, ASPH, TAF8, MDC1, PREPL, NTRK2, SLC39A1, TXNRD1, KCTD3, TONSL, EXOC8, NFIB, NPM1, YEATS4, BHLHE41,
STIP1, TAF1, AP1S3, AOC2, SENP2, ARHGAP39, GOLT1B, DCUN1D5, TAB2, ENSG00000254692, REEP3, MTR, IRF2BP2, VMA21, CHST11, OTUD4, EIF6, STT3B, SLCO4C1, OR9Q1, TRAPPC1, ETS2, RETREG2, ARHGEF18, JAGN1,
ATP11B, REST, FLNB, ATXN7-1, PRPF3, PPRC1, SRCIN1, HCCS, RNF19A, STX16, EP300, TMTC4, PTAR1, INPP5K, CANX, WDR82, SREK1, FASTKD4, YWHAH, MAML2, AP3B1, POLE3, ATMIN, KCNMA1, CENPQ,
SPATA2, C5orf15, IER5L, PAF1, CTNNA1, VASH1, ELK3, RPL18, PSMB7, ANKRD13B, UPRT, TTI1, RAC2, ING3, ZFP91, CARM1, NUP58, HNRNPA3, ELL2, SLC4A2, SYDE2, TASOR2, COTL1, NREP, MTF1,
ZBED3, TP53, MAP2K4, APP, RC3H2, STC2, SLFN5, DRC4, PCDHGB6, CDK12, DESI2, PRKX, HNRNPC, GATA3, SPTAN1, EEF2, DLX2, FAM76B, UBE2D3, IFI44L, RANBP3, ASF1B, TIMM13, TMEM131L, PRDM2,
ZNF581, SRCAP, AGAP1, ZBTB39, NF2, SFXN1, PFDN2, RABGAP1, UBAP2L, ZFP36L1, SLC25A33, DDR1, ZBED6, RNPEPL1, HCFC1, CEP57, TTYH3, PRRC2B, UPP1, FST, CCDC91, TUT4, ZFAND3, VHL, PSMC5,
LATS1, WDR36, SLC38A1, SEPTIN11, ARL8A, PRUNE1, DNMT1, E2F1, TOR3A, WDR44, GNA13, TMEM258, TMEM41B, PDP1, PIP4K2A, PALS2, RO60, CCT3, LZTS3, CDC42BPA, NAB2, CRYBG1, CLPTM1, HDHD3, C5orf24,
NXPH4, PSMD2, FBXO8, RANBP10, SQLE, H2AC13, UBAP2, CCDC97, CUX1, MON1B, COPG1, SREBF2, TMX4, HIF1AN, SF3B4, CSRP1, PI4KB, SUPT16H, MCF2L, PLK1, NDUFS3, PPIF, ZEB1, MLF2, PCNX4,
EYA4, FOSL2, LAPTM5, ZNF384, HYCC2, CREBRF, ARID1A, MORF4L2, SECISBP2L, LCOR, USP21, TMEM63B, FCHSD2, MTF2, CYBRD1, OVOL1, EIF2AK3, UBXN1, ALDH9A1, CDCP1, CDC42SE2, MLXIP, H1-4, INSIG1, AMD1,
TMEM121, PSMD3, CREBZF, BECN1, MAP4, IFIT3, ARHGAP45, SLC41A1, PARP8, RBM47, TNC, TXNDC5, DYRK1A, ITGA3, HDGF, BMP2, CDK4, RNASEH2A, CAMK2D, PRDM4, PSME3IP1, MC1R, NF1, CLDN4, SLC7A1,
MAT2A, BLCAP, ATP6V0E1, LMNB1, MUC5B, CDK6, S100A14, CCSAP, DAZAP2, SLC25A39, KIDINS220, RSL1D1, ATG9A, MRPS35, TFRC, MYCBP, ULK1, PPP1R18, PMM2, LDLR, ATAD2B, POMGNT2, SMCR8, TRAF3, H2BC7,
ATXN7L3B, GCN1, TET3, HAX1, EXOSC3, TMEM267, H2BC26, PAFAH1B1, AUTS2, FDX1, MBD2, CLUH, SLC10A7, STK4, RPA2, SETBP1, EIF1AD, PTGES3, ADAM19, ERO1A, XPO6, RTN4, H3-3B, GPAA1, SERPINB9,
PELP1, RARA, LRP12, STAT2, RAF1, PRPF19, ZNF526, ZNF460, SEC61A1, TAOK1, TNFAIP3, GLIPR1, DPP9, SLC2A1, SF3B2, UBASH3B, SH3BP4, HIPK1, GAB1, DNAJC12, VEGFA, ZNF362, PTMA, PTPN2, WFS1,
SMG5, LTBP3, ZNF714, H1-2, CCDC47, STK11, AIFM2, U2SURP, KRT81, NOL8, TCF20, TXLNG, VEZT, PDGFD, MBTPS2, MKNK2, CAPN5, ZNF264, BCAR1, GNB1, MOSPD1, SCAF8, LRRC8B, SYMPK, PLK2,
DAXX, XPNPEP1, CNIH1, FBXO33, ZFHX3, RFWD3, SEMA7A, MYC, MIA3, TMEM39B, CRTC3, MOGS, RAB11B, RASAL2, E2F4, PPP1R15B, TNIP1, TOB2, COPB1, HNRNPU, TIMP2, WASF1, GRPEL2, ZSCAN22, HOXA10,
SLC25A3, CRIM1, FANCD2, CDC40, FAM222B, TMEM97, ETV6, IRF2, APEH, DDB1, CLASP2, PPM1K, HNRNPAB, PPP3R1, ZNF268, PDZD8, PISD, CRTC2, COG8, MYADM, TMEM179B, THOC5, BLTP2, GTPBP10, RACK1,
RPL4, IKZF2, ELOVL5, FERRY3, PLAGL1

microRNA: hsa-miR-143-3p
